Relations of Homo sapiens BPIFB2 in curated interaction databases, through Pathway Commons

BPIFB2 interacts with DDX31 (IntAct/BioGRID) [PMID 28514442, 33961781]; EBF2 (BioGRID) [PMID 33961781]; FNDC5 (BioGRID) [PMID 33961781]; FRMD1 (IntAct/BioGRID) [PMID 28514442, 33961781]; GNG8 (BioGRID) [PMID 33961781]; H2BC21 (IntAct/BioGRID) [PMID 30021884]; HNF4A (BIND) [PMID 14988562]; ITLN2 (BioGRID) [PMID 33961781]; STK11 (BioGRID) [PMID 33961781]; TIMM10 (BioGRID) [PMID 33961781].